Pathway: iron storage pathway
Species: Mus musculus
Database: Rat Genome Database Pathway Ontology annotations
Description: The main storage system for iron is represented by ferritin. The iron entering the cell is in its ferrous Fe(II) form. It is oxidized to the stored ferric Fe(III) by the oxidase activity of ferritin heavy chain. Neuromelanin pigment, abundant in the dopaminergic neurons of the substantia nigra, is known as a metal chelator and is the storage form of iron in these cells.
Identifier: PW:0000592
Parent terms: part of iron homeostasis pathway
Evidence codes: ISO sequence orthology; TAS traceable author statement

Genes annotated directly (5):
- Fth1 (ferritin heavy polypeptide 1): ISO PMID:25119494; ISO PMID:25661197
- Ftl1 (ferritin light polypeptide 1): TAS PMID:25119494; TAS PMID:25661197
- Ftmt (ferritin mitochondrial): ISO PMID:25661197
- Pcbp1 (poly(rC) binding protein 1): ISO PMID:25661197; ISO PMID:26725301
- Pcbp2 (poly(rC) binding protein 2): ISO PMID:25661197; ISO PMID:26725301
